GOBP_REGULATION_OF_STEM_CELL_DIVISION
Homo sapiens, MSigDB 2026.2.Hs, GO biological process

regulation of stem cell division

Exact source: GO:2000035

Members (11):
CDK2AP2, ESRRB, EVI2B, LBH, MIR145, MLLT3, NCOA3, PRDM15, SFRP2, SMYD5, YME1L1
